Organism: Sulfolobus acidocaldarius DSM 639
Source: iModulonDB, dataset modulome
Method: independent component analysis of an RNA expression compendium
Expression variance explained: 2.24%

Member genes:
- Saci_0144 (SACI_RS00685): MFS transporter [Amino acid transport and metabolism]
- segB (SACI_RS00980): hypothetical protein
- segA (SACI_RS00985): ATPase involved in chromosome partitioning ParA family, ParA family protein [Cell cycle control, cell division, chromosome partitioning]
- Saci_0276 (SACI_RS01345): hypothetical protein
- Saci_0277 (SACI_RS01350): MBL fold metallo-hydrolase [Function unknown]
- cdvB1 (SACI_RS02185): Cell division protein B1 [Cell cycle control, cell division, chromosome partitioning]
- cdc6-1 (SACI_RS03440): ORC1-type DNA replication protein 1 (AAA family ATPase) [Replication, recombination and repair]
- Saci_0743 (SACI_RS03550): hypothetical protein
- Saci_0744 (SACI_RS03555): NAD(P)/FAD-dependent oxidoreductase
- dcd (SACI_RS03775): dCTP deaminase [Nucleotide transport and metabolism]
- Saci_0800 (SACI_RS03830): ArsR family transcriptional regulator [Transcription]
- nikR (SACI_RS04040): type II toxin-antitoxin system ParD family antitoxin [Transcription]
- gins23 (SACI_RS04305): hypothetical protein [Function unknown]
- Saci_0942 (SACI_RS04500): ribbon-helix-helix protein, CopG family [Transcription]
- Saci_0969 (SACI_RS04630): hypothetical protein
- Saci_0970 (SACI_RS04635): hypothetical protein [Function unknown]
- Saci_0988 (SACI_RS04720): hypothetical protein
- Saci_1012 (SACI_RS04830): winged helix-turn-helix transcriptional regulator [Transcription]
- Saci_1130 (SACI_RS05390): hypothetical protein
- Saci_1189 (SACI_RS05670): FAD-binding oxidoreductase [Energy production and conversion]
- arnC (SACI_RS05690): protein kinase [Transcription]
- Saci_1228 (SACI_RS05855): P-loop ATPase superfamily protein, possible HrpA-like helicase
- pepK (SACI_RS05860): GntR family transcriptional regulator
- Saci_1237 (SACI_RS05900): hypothetical protein
- Saci_1295 (SACI_RS06190): hypothetical protein
- rgy_3 (SACI_RS06310): reverse gyrase, topR-2 homolog [Replication, recombination and repair]
- cdvC (SACI_RS06565): ATP-binding cell division protein CdvC (Vps4 family) [Cell cycle control, cell division, chromosome partitioning]
- cdvB (SACI_RS06570): cell division protein CdvB (Vps2 family, ESCRT-III homolog) [Cell cycle control, cell division, chromosome partitioning]
- cdvA (SACI_RS06575): cell division protein CdvA (coiled-coil protein)
- Saci_1376 (SACI_RS06580): hypothetical protein
- Saci_1397 (SACI_RS06680): hypothetical protein
- Saci_1398 (SACI_RS06685): hypothetical protein
- cdvB2 (SACI_RS06775): Cell division protein B2 [Cell cycle control, cell division, chromosome partitioning]
- xerD (SACI_RS07110): tyrosine-type recombinase/integrase [Replication, recombination and repair]
- Saci_1504 (SACI_RS07175): hypothetical protein
- dcd_2 (SACI_RS07980): deoxycytidine triphosphate deaminase [Nucleotide transport and metabolism]
- hjc (SACI_RS08320): Holliday junction resolvase archaeal type, endonuclease [Replication, recombination and repair]
- Saci_2115 (SACI_RS10225): hypothetical protein
- SACI_RS11770: hypothetical protein

iModulon: Replication iModulon
Function: Replication and Cell Division
Category: Other Functional
